nuclear polyadenylation-dependent CUT catabolic process
Drosophila melanogaster, Gene Ontology annotations

The chemical reactions and pathways occurring in the nucleus and resulting in the breakdown of a cryptic unstable transcript (CUT), initiated by the enzymatic addition of a sequence of adenylyl residues (polyadenylation) at the 3' end the target CUT.

Identifier: GO:0071039
Parent terms: is a nuclear RNA surveillance; is a CUT catabolic process
Aspect: biological process
Evidence codes: IBA biological aspect of ancestor

Genes annotated directly (2):
- Rrp6 (Rrp6): involved in, IBA
- Zcchc7 (Zinc finger CCHC-type containing 7): involved in, IBA
